endoplasmic reticulum tubular network maintenance
Aspergillus nidulans FGSC A4, Gene Ontology annotations

The organization process that preserves the endoplasmic reticulum (ER) tubular network in a stable functional or structural state. The ER tubular network is the ER part that comprises the membranes with high curvature in cross-section.

Identifier: GO:0071788
Synonyms: ER tubular network maintenance
Parent terms: is a cellular component maintenance; is a endoplasmic reticulum tubular network organization
Aspect: biological process
Evidence codes: IEA electronic annotation

Genes annotated directly (1):
- ANIA_03190 (uncharacterized protein): involved in, IEA
